Organism: Homo sapiens
Source: DISEASES (Jensen lab), knowledge channel; confidence from 1 to 5

Genes annotated directly (1):
- DIABLO (diablo IAP-binding mitochondrial protein): confidence 4, UniProtKB-KW | confidence 5, MedlinePlus

Genes annotated directly: confidence 5, MedlinePlus | confidence 4, UniProtKB-KW (82):
- BDP1 (BDP1 general transcription factor IIIB subunit)
- SERPINB6 (serpin family B member 6)
- MYO3A (myosin IIIA)
- HOMER2 (homer scaffold protein 2)
- SLC17A8 (solute carrier family 17 member 8)
- DCDC2 (doublecortin domain containing 2)
- GJB2 (gap junction protein beta 2)
- ADCY1 (adenylate cyclase 1)
- OTOG (otogelin)
- MARVELD2 (MARVEL domain containing 2)
- LOXHD1 (lipoxygenase homology PLAT domains 1)
- USH1C (USH1 protein network component harmonin)
- TNC (tenascin C)
- OTOGL (otogelin like)
- OTOA (otoancorin)
- GJB6 (gap junction protein beta 6)
- WHRN (whirlin)
- COL4A6 (collagen type IV alpha 6 chain)
- SMPX (small muscle protein X-linked)
- SYNE4 (spectrin repeat containing nuclear envelope family member 4)
- TPRN (taperin)
- TMPRSS3 (transmembrane serine protease 3)
- TSPEAR (thrombospondin type laminin G domain and EAR repeats)
- KARS1 (lysyl-tRNA synthetase 1)
- PNPT1 (polyribonucleotide nucleotidyltransferase 1)
- ESRRB (estrogen related receptor beta)
- EPS8 (EGFR pathway substrate 8, signaling adaptor)
- CCDC50 (coiled-coil domain containing 50)
- P2RX2 (purinergic receptor P2X 2)
- COCH (cochlin)
- LRTOMT (leucine rich transmembrane and O-methyltransferase domain containing)
- PRPS1 (phosphoribosyl pyrophosphate synthetase 1)
- TRIOBP (TRIO and F-actin binding protein)
- SLC26A4 (solute carrier family 26 member 4)
- CLDN14 (claudin 14)
- COL11A2 (collagen type XI alpha 2 chain)
- EYA4 (EYA transcriptional coactivator and phosphatase 4)
- DIAPH1 (diaphanous related formin 1)
- RIPOR2 (RHO family interacting cell polarization regulator 2)
- GRHL2 (grainyhead like transcription factor 2)
- GRXCR1 (glutaredoxin and cysteine rich domain containing 1)
- ELMOD3 (ELMO domain containing 3)
- TMEM132E (transmembrane protein 132E)
- CIB2 (calcium and integrin binding family member 2)
- CEACAM16 (CEA cell adhesion molecule 16, tectorial membrane component)
- RDX (radixin)
- CLIC5 (CLIC family member 5)
- MYH9 (myosin heavy chain 9)
- WFS1 (wolframin ER transmembrane glycoprotein)
- POU4F3 (POU class 4 homeobox 3)
- MYO7A (myosin VIIA)
- MSRB3 (methionine sulfoxide reductase B3)
- ACTG1 (actin gamma 1)
- MET (MET proto-oncogene, receptor tyrosine kinase)
- LHFPL5 (LHFPL tetraspan subfamily member 5)
- POU3F4 (POU class 3 homeobox 4)
- GRXCR2 (glutaredoxin and cysteine rich domain containing 2)
- PCDH15 (protocadherin related 15)
- TBC1D24 (TBC1 domain family member 24)
- ESPN (espin)
- CRYM (crystallin mu)
- ILDR1 (immunoglobulin like domain containing receptor 1)
- GJB3 (gap junction protein beta 3)
- PTPRQ (protein tyrosine phosphatase receptor type Q)
- TMIE (transmembrane inner ear)
- MYH14 (myosin heavy chain 14)
- TECTA (tectorin alpha)
- HGF (hepatocyte growth factor)
- CDH23 (cadherin related 23)
- NARS2 (asparaginyl-tRNA synthetase 2, mitochondrial)
- OSBPL2 (oxysterol binding protein like 2)
- CABP2 (calcium binding protein 2)
- MYO15A (myosin XVA)
- TMC1 (transmembrane channel like 1)
- PJVK (pejvakin)
- GSDME (gasdermin E)
- MT-CO1 (mitochondrially encoded cytochrome c oxidase I)
- KCNQ4 (potassium voltage-gated channel subfamily Q member 4)
- SLC26A5 (solute carrier family 26 member 5)
- OTOF (otoferlin)
- MYO6 (myosin VI)
- STRC (stereocilin)

Genes annotated directly: confidence 4, UniProtKB-KW (52):
- DIAPH3 (diaphanous related formin 3)
- CDC14A (cell division cycle 14A)
- SCD5 (stearoyl-CoA desaturase 5)
- PDZD7 (PDZ domain containing 7)
- GDF6 (growth differentiation factor 6)
- EPS8L2 (EPS8 signaling adaptor L2)
- MCM2 (minichromosome maintenance complex component 2)
- LMX1A (LIM homeobox transcription factor 1 alpha)
- STX4 (syntaxin 4)
- COL11A1 (collagen type XI alpha 1 chain)
- NLRP3 (NLR family pyrin domain containing 3)
- CLDN9 (claudin 9)
- PI4KB (phosphatidylinositol 4-kinase beta)
- PLS1 (plastin 1)
- GAB1 (GRB2 associated binding protein 1)
- THOC1 (THO complex subunit 1)
- ATOH1 (atonal bHLH transcription factor 1)
- SLC12A2 (solute carrier family 12 member 2)
- PKHD1L1 (PKHD1 like 1)
- PPIP5K2 (diphosphoinositol pentakisphosphate kinase 2)
- ATP11A (ATPase phospholipid transporting 11A)
- WBP2 (WW domain binding protein 2)
- GRAP (GRB2 related adaptor protein)
- PDE1C (phosphodiesterase 1C)
- USP48 (ubiquitin specific peptidase 48)
- TMTC4 (transmembrane O-mannosyltransferase targeting cadherins 4)
- AFG2B (AAA ATPase AFG2B)
- MPZL2 (myelin protein zero like 2)
- CD164 (CD164 molecule)
- SPNS2 (SPNS lysolipid transporter 2, sphingosine-1-phosphate)
- DMXL2 (Dmx like 2)
- ESRP1 (epithelial splicing regulatory protein 1)
- MYO1F (myosin IF)
- MINAR2 (membrane integral NOTCH2 associated receptor 2)
- SLC44A4 (solute carrier family 44 member 4)
- EPHA10 (EPH receptor A10)
- ABCC1 (ATP binding cassette subfamily C member 1 (ABCC1 blood group))
- GAS2 (growth arrest specific 2)
- TBL1Y (transducin beta like 1 Y-linked)
- KITLG (KIT ligand)
- TMEM43 (transmembrane protein 43)
- SIX1 (SIX homeobox 1)
- MAP1B (microtubule associated protein 1B)
- REST (RE1 silencing transcription factor)
- S1PR2 (sphingosine-1-phosphate receptor 2)
- GREB1L (GREB1 like retinoic acid receptor coactivator)
- TRMU (tRNA mitochondrial 2-thiouridylase)
- ATP2B2 (ATPase plasma membrane Ca2+ transporting 2)
- TRRAP (transformation/transcription domain associated protein)
- ROR1 (ROR family WNT receptor 1)
- CLRN2 (clarin 2)
- GPR156 (G protein-coupled receptor 156)

Genes annotated directly: confidence 5, MedlinePlus (8):
GIPC3, BSND, MT-TS1, MT-RNR1, TJP2, DSPP, hsa-miR-96-5p, GPSM2

Term: ICD10:H93
